Organism: Homo sapiens
Source: Harmonizome dataset NURSA Protein Complexes
Set type: protein complex
Association: protein-protein complex associations by identification of protein in complex recovered using IP-MS
Measurement: protein complex by immuno-precipitation followed by mass spectrometry

Genes (164):
ARHGEF2, HSPA1L, TRIP13, PRPF19, DDX5, RPRD2, NUMA1, DDIT4, EIF4G3, POLR1E, DDX3Y, RIF1, PHF8, PTBP1, MATR3, HNRNPK, HNRNPM, EIF4G1, ACTC1, KIF2C, RUVBL2, GTF3C3, HCFC1, BLM, DDX42,
PNO1, DHX15, MTA2, RBM39, KHDRBS1, TOX4, EEF1A1, POLR1C, COPZ1, IQGAP1, HSPA8, KIF22, HLTF, MED30, TUBB4B, PCBP2, NHP2, POLR1B, HDAC1, HSPD1, FTL, EFTUD2, HSPA1B, SEPTIN2, ECT2,
DDX52, GTF3C1, XRCC6, NAT10, TOP1, RPA1, KIF14, DSP, TUBB6, POLD1, TUBA4A, IRF2BP1, PAXIP1, HNRNPF, CLASP1, QKI, HNRNPLL, MYBL2, DCTN1, RACGAP1, CCT6A, RFC3, KIF23, POLDIP3, DIAPH3,
CHTF18, TCERG1, PARP1, RFC1, TCOF1, CKAP5, BAG6, NUP85, CLASP2, RRN3, RPS27A, PCBP1, RPS4Y1, HSPA6, DLST, GTSE1, CCT3, HELLS, NPM1, TUBA1B, ACTB, TARDBP, SCAF4, PRPF40A, GTF3C5,
KDM5C, RBM25, TUBA3E, GTF2I, NUP133, LMNA, DDX39A, NCOA4, ACTL6A, PDHX, HSPB1, UCHL5, CNOT1, PDCD10, TOP2A, RFC2, COPA, XPO1, RANGAP1, DDX17, ELF1, HSPA5, SMARCC2, SMARCA4, TANC1,
ELOA, TUBB3, DNM2, SMC1A, NELFA, EIF4A3, KIFC1, CHD8, SCAF8, MAD1L1, CCT2, FTH1, TOP2B, POLR1G, POLR1A, NOLC1, RAD50, DLAT, DDX46, U2SURP, FNBP4, SMC3, NOP56, HSP90AB1, SYMPK,
SMC4, HSP90AA1, ANLN, HNRNPU, RFC4, MTREX, SNRNP200, RAVER1, COIL, MSH6, SMARCAD1, TUBB, WRNIP1, MKI67

Gene set: BL2430 (NCOA4)
